Sox9 (SRY (sex determining region Y)-box 9)
Mus musculus, DoRothEA

Confidence scale: A (highest, curated) to E (lowest, predicted from motifs or co-expression)

Confidence A, positive mode of regulation (13):
- Amh (anti-Mullerian hormone)
- Nkx3-2 (NK3 homeobox 2)
- Cdkn1a (cyclin dependent kinase inhibitor 1A)
- Hes1 (hes family bHLH transcription factor 1)
- Rgr (retinal G protein coupled receptor)
- Hapln1 (hyaluronan and proteoglycan link protein 1)
- Comp (cartilage oligomeric matrix protein)
- Ceacam1 (CEA cell adhesion molecule 1)
- Matn1 (matrilin 1, cartilage matrix protein)
- Mia (MIA SH3 domain containing)
- Ceacam2 (CEA cell adhesion molecule 2)
- Col9a1 (collagen, type IX, alpha 1)
- Ceacam10 (CEA cell adhesion molecule 10)
